Organism: Homo sapiens
Source: Harmonizome dataset GeneRIF Biological Term Annotations
Set type: biological term
Association: gene-biological term associations from literature-supported statements describing functions of genes
Measurement: association by literature curation

Genes (74):
THBS1, F3, PRKCD, SELP, CRP, KITLG, ATR, LDHA, PTPRO, STAT1, CD40, SOD1, CPB2, ATP2A2, SLC29A1, EGR1, CLU, NPY, ATM, HMOX1, ANGPT1, HSPD1, BCL2, CXCL8, MAP3K8,
THBD, IRF9, TLR2, HIF1A, ANXA1, ANXA5, MIR21, MMP9, EIF2A, STAT3, TLR4, OLR1, NOS3, MIF, MMP2, HMGB1, ANGPT2, PPARG, NT5E, DDIT3, ADM, ADORA2A, FKBP1B, IL12A, MPO,
MIR193A, HSPB1, ADIPOQ, IL18, ADA, VEGFA, C5AR1, SIRPA, CAT, CALCA, CYP2C19, HSPG2, PRKCE, MIR210, NFE2L2, MBL2, MAPK14, VWF, TXN, NPPB, AGER, XDH, IL6, F8

Set: reperfusion
